Relations of Homo sapiens JPX in curated interaction databases, through Pathway Commons

JPX interacts with HNRNPL (BioGRID) [PMID 28611215]; TRIM25 (BioGRID) [PMID 29117863]; YAP1 (BioGRID) [PMID 31619268].